GO term: mitotic sister chromatid biorientation
Species: Sus scrofa
Database: Gene Ontology annotations
Description: The mitotic cell cycle process in which sister chromatids establish stable, end-on attachments to the plus ends of microtubules emanating from opposite spindle poles, oriented such that separation can proceed. This is the final step in metaphase plate congression.
Identifier: GO:1990758
Parent terms: is a sister chromatid biorientation; is a attachment of mitotic spindle microtubules to kinetochore
Aspect: biological process
Evidence codes: ISS sequence or structural similarity

Genes annotated directly (1):
- AURKB (aurora kinase B): involved in, ISS
